GO term: regulation of siRNA processing
Species: Danio rerio
Database: Gene Ontology annotations
Description: Any process that modulates the frequency, rate or extent of siRNA processing.
Identifier: GO:0070921
Synonyms: regulation of chromatin silencing by small RNA, production of siRNA; regulation of production of siRNA involved in chromatin silencing by small RNA; regulation of production of siRNA involved in RNA interference; regulation of RNA interference, production of siRNA
Parent terms: is a regulation of regulatory ncRNA processing
Regulates: regulates siRNA processing
Aspect: biological process
Evidence codes: IEA electronic annotation

Genes annotated directly (1):
- tarbp2 (TAR (HIV) RNA binding protein 2): involved in, IEA
